# RFC5

Organism: Homo sapiens
Source: miEAA, miRTarBase mature

microRNAs (19):
hsa-miR-1-3p hsa-miR-134-5p hsa-miR-188-3p hsa-miR-193b-3p hsa-miR-3118 hsa-miR-3136-5p hsa-miR-3151-3p hsa-miR-339-5p hsa-miR-4323 hsa-miR-4439 hsa-miR-4513 hsa-miR-4514 hsa-miR-4645-5p hsa-miR-4673 hsa-miR-4692 hsa-miR-6729-3p hsa-miR-6855-3p hsa-miR-6856-3p hsa-miR-6857-3p
